# deoxycytidine metabolic process

Organism: Homo sapiens
Source: Gene Ontology annotations
Aspect: biological process
Evidence codes: IEA electronic annotation

The chemical reactions and pathways involving deoxycytidine, 2-deoxyribosylcytosine, one of the four major nucleosides of DNA.

Genes annotated directly (1):
- TK2 (thymidine kinase 2): involved in, IEA

Further genes annotated to more specific terms (1):
CDA

Identifier: GO:0046092
Synonyms: deoxycytidine metabolism
Parent terms: is a pyrimidine deoxyribonucleoside metabolic process
Child terms with annotated genes: deoxycytidine catabolic process (1)
